embryonic/larval ganglionic tracheal branch 6
Drosophila melanogaster, FlyBase phenotype annotations (phenotypic class, or the anatomical structure affected)

Any embryonic/larval ganglionic tracheal branch (FBbt:00000325) that is part of some tracheal metamere 6 (FBbt:00005031).

Identifier: FBbt:00000332
Synonyms: GB6
Parent terms: is a embryonic/larval ganglionic tracheal branch; part of tracheal metamere 6

Genes whose perturbation gives this phenotype (2):
- tkv (thickveins): tkv<8> (embryonic stage) PMID:7720555
- unpg (unplugged): unpg<r1> PMID:8582298; unpg<r225> PMID:8582298; unpg<r37> PMID:8582298
